CDX2 (Homo sapiens): relations recorded in MSigDB transcription factor motif sets

CDX2 controls expression of ADAM11; ADAMTSL1; ADCYAP1; AGBL4; AGR3; ALDH1A2; AMOT; ANGPT1; ANP32D; AOC1; AP1S2; ARL4A; ARX; ASB2; ASIC5; ATP13A4; ATP5MC2; ATXN7L1; BACH2; BBS1; BMI1; BNC2; BTK; C1QTNF7; CABCOCO1.
CDX2 controls expression of CADM1; CASC2; CBFA2T2; CCDC68; CCDC92; CCER1; CDAN1; CEP15; CER1; CFL2; CHCHD7; CHST2; CLTC; CNTLN; CPS1; CREB5; CTAGE4; CTTNBP2NL; CXCL13; CYB561D1; DAAM1; DARS1; DBNL; DCAKD; DCHS1.
CDX2 controls expression of DLX1; DMD; DPF3; DPYD; DTNA; DVL2; DYNC1LI1; ECM2; ELAVL2; ELAVL4; ELK3; ELP4; EPHA7; EREG; FAM91A1; FOXA2; FOXD3; FOXN3; FOXP1; FRMD5; GAD1; GCG [PMID 1499644, 3841689, 11564718, 12540594, 12810581, 16219666 and 1 more]; GMPR; GNB1L; GPATCH11.
CDX2 controls expression of GPR153; GRIK3; H3-3B; HECTD2; HEXIM1; HMBOX1; HMGA2; HNRNPA0; HOXA11; HOXA2; HOXA3; HOXA7; HOXA9; HOXB3; HOXB6; HOXC10; HOXC12; HOXC4; HOXC6; HOXD3; HOXD9; HSD3B7; HTN1; IFIH1; IGSF22.
CDX2 controls expression of IKZF2; IL1RAPL1; IMMP1L; INPPL1; INS; IRX4; IRX6; JAG1; KCTD15; KCTD4; KDM6A; KIAA1549L; KIF1C; KRT20 [PMID 18845559]; KRT36; KTN1; LCOR; LEPR; LEPROT; LHX6; LINC00670; LMO3; LOX; LPL; LRCH1.
CDX2 controls expression of LRP2; LSAMP; LUC7L; LY6G6E; MAP2K1; MAP2K5; MARCHF3; MBNL1; MBNL2; MBTPS2; MEIS1; MEIS2; MLLT3; MMP7; MN1; MNT; MRFAP1; MZB1; NAV3; NCKAP5; NCOR1; NDRG3; NEO1; NFIB; NHLH2.
CDX2 controls expression of NID2; NKRF; NKX6-1; NME3; NMT1; NPVF; NR6A1; NREP; NRP1; NRXN1; NTF3; PAPPA; PAX1; PAX6; PCDH7; PCF11; PCSK1; PCSK2; PDAP1; PDE6D; PDZRN4; PGBD3; PHF21A; PHOX2B; PIK3R3.
CDX2 controls expression of PLAG1; PLAGL2; PLPP7; PLSCR4; PMF1; PNMA1; PNRC1; POFUT1; POU3F3; POU4F2; POU4F3; PPARGC1A; PPP1R12A; PRDM1; PRDX5; PRPH; PTGES2; PTH1R; PTPRR; RAX; RGN; RIMS2; RNASEH2C; ROBO1; RPE65.
CDX2 controls expression of RPL38; RRM2B; RTL10; SBSPON; SCML1; SERTAD4; SESTD1; SEZ6; SI; SKIDA1; SKP1; SLC13A1; SLIT3; SMAD1; SNAP25; SOX14; SOX4; SRPK2; SSBP3; STAG1; SUMO4; SYTL2; TAB3; TASP1; TBL1XR1.
CDX2 controls expression of TBX5; TCF21; TEKT3; TLE4; TMEM126B; TMOD4; TNFRSF17; TOB1; TRERF1; TRIM2; TRMT112; TSC22D1; TSPYL2; TTC12; TWIST1; UBE2C; UBR3; VANGL1; VIS1; VIT; VLDLR; VWA7; WDR47; WNT8B; WSB2.
CDX2 controls expression of XPO7; ZBTB10; ZFPM2; ZIC4; ZMYM4; ZNF362; ZRANB1.
CDX2 has its expression controlled by ATF1; E4F1; ELK1; EN1; FOXF2; GABPA; GABPB2; GFI1; HNF4A; HOXA4; LEF1; NKX2-1; POU2F1; PPARA; SPI1; TLX2.